Organism: Rattus norvegicus
Source: Rat Genome Database disease ontology annotations
Evidence codes: ISO sequence orthology; ISS sequence or structural similarity

Genes annotated directly (2):
- Myc (MYC proto-oncogene, bHLH transcription factor): ISO PMID:16449663; ISO PMID:19346236
- Pkd1 (polycystin 1, transient receptor potential channel interacting): ISO from OMIM; ISO from ClinVar PMID:10200984; ISO from ClinVar PMID:10364515; 1 more

Disease: polycystic kidney disease 1
A autosomal dominant polycystic kidney disease that has material basis in autosomal dominant inheritance of mutation in the PKD1 gene on chromosome 16p13.3.
Identifier: DOID:0110858
Synonyms: adult polycystic kidney disease type 1; adult polycystic kidney disease, type I; APKD1; PKD1; polycystic kidney disease type 1; polycystic kidney type 1, autosomal dominant disease
Parent terms: is a autosomal dominant polycystic kidney disease
